Inverted Squamous Cell Papilloma
Homo sapiens, Harmonizome dataset DisGeNET Gene-Disease Associations

Link: https://www.disgenet.org/browser/0/1/0/C1881254
Set type: disease
Association: gene-disease associations curated from genetic association studies
Measurement: genetic association by data aggregation from genome-wide association and other genetic association studies

Genes (41):
- AMOT (angiomotin)
- BPIFA1 (BPI fold containing family A member 1)
- CASP3 (caspase 3)
- CASP8 (caspase 8)
- CDK1 (cyclin dependent kinase 1)
- CDKN2A (cyclin dependent kinase inhibitor 2A)
- CKAP4 (cytoskeleton associated protein 4)
- CTTN (cortactin)
- DCTN6 (dynactin subunit 6)
- EGFR (epidermal growth factor receptor)
- ERBB2 (erb-b2 receptor tyrosine kinase 2)
- FGFR3 (fibroblast growth factor receptor 3)
- FOXP3 (forkhead box P3)
- GSN (gelsolin)
- IFI27 (interferon alpha inducible protein 27)
- KRAS (KRas proto-oncogene, GTPase)
- MLH1 (mutL homolog 1)
- MSH2 (mutS homolog 2)
- MSH6 (mutS homolog 6)
- MSX2 (msh homeobox 2)
- MT2A (metallothionein 2A)
- PCNA (proliferating cell nuclear antigen)
- PIK3CA (phosphatidylinositol-4,5-bisphosphate 3-kinase catalytic subunit alpha)
- PIK3CB (phosphatidylinositol-4,5-bisphosphate 3-kinase catalytic subunit beta)
- PIK3CD (phosphatidylinositol-4,5-bisphosphate 3-kinase catalytic subunit delta)
- PIK3CG (phosphatidylinositol-4,5-bisphosphate 3-kinase catalytic subunit gamma)
- PSMD9 (proteasome 26S subunit, non-ATPase 9)
- PTEN (phosphatase and tensin homolog)
- RPE65 (retinoid isomerohydrolase RPE65)
- SERPINB4 (serpin family B member 4)
- SOX2 (SRY-box transcription factor 2)
- SPP1 (secreted phosphoprotein 1)
- STMN1 (stathmin 1)
- TICAM2 (TIR domain containing adaptor molecule 2)
- TMED7 (transmembrane p24 trafficking protein 7)
- TMED7-TICAM2 (TMED7-TICAM2 readthrough)
- TP53 (tumor protein p53)
- TP63 (tumor protein p63)
- UVRAG (UV radiation resistance associated)
- VEGFA (vascular endothelial growth factor A)
- ZNRD2 (zinc ribbon domain containing 2)
